Autosomal recessive bestrophinopathy
Homo sapiens, Orphanet rare diseases and associated genes

A rare retinal dystrophy, characterized by central visual loss in the first 2 decades of life, associated with an absent electrooculogram (EOG) light rise and a reduced electroretinogram (ERG).

Identifier: ORPHA:139455
Parent terms: is a Rare genetic isolated progressive predominantly macular disorder; is a Rare genetic isolated progressive generalized retinal disorder; is a Rare isolated progressive generalized retinal disorder; is a Rare isolated progressive predominantly macular disorder

Associated genes (1):
- BEST1 (bestrophin 1): disease-causing germline mutation(s), PMID:18179881
